Factor: Phf10 (PHD finger protein 10)
Species: Mus musculus
Database: ChIP-Atlas target genes
Method: ChIP-seq peaks within 1 kb of the transcription start site, averaged over public experiments; at most 1,000 genes are listed

Genes ranked by mean peak score (1000):
Sspn, Gm13285, Asmt, Gm13290, Gm13289, Gm13288, Gm13279, Gm13278, Gm13287, Gm13275, Gm13272, Oasl1, Ifnz, Gm13276, Lrrk2, P2ry14, Hjurp, A730008H23Rik, Bank1, Gm13277, Nlrp1b, Gm13283, Arhgap24, Paqr7, Mctp1,
Il1r1, Dnajc1, Epm2a, Nop14, Grk4, Zfp652, Rgs18, Ptpn22, H1f2, Cldn10, Slc10a6, Slamf6, Atosa, Atrnl1, Cyth1, Gm33989, Dock10, Gpr18, Cables2, Gm13286, Slc46a3, Cyth3, Clec4a2, Runx2, Inpp4b,
Adgre4, Zmynd15, Ugt1a6a, Dstyk, Dis3l, Plpp3, Arhgap27, Pon2, Cilk1, Synj2, 2010315B03Rik, Calcrl, Slc16a14, Htr2a, Trim2, Fam110b, Enc1, Trim36, Traf5, Cd244a, Gpr31b, Rassf5, Ufl1, P2ry12, Trem3,
Gadd45a, Smim8, Traf3ip2, Tiam1, Rgs7bp, Clec7a, Phactr2, Arhgef6, Ccdc69, Comt, Zkscan4, Pacsin2, Them4, Ddx20, Sh3bp4, Rnase6, Tes, Eef2k, Atg5, Selp, Pstk, Or5v1, Scarb2, Gimap6, Gpr84,
Vgll4, Bcar3, Pank1, Nwd1, Tigd2, Gorasp2, Clec5a, Vnn3, Gramd1b, Igsf6, H1f0, Spaca9, Tmem144, Stim2, Soat2, Atad2b, Mtfr1l, Zfyve16, Gne, Pcdhgc3, Tmem229b, Accs, Galnt10, Nrg1, Depdc1b,
P2rx7, Tbc1d30, Ermp1, Fgfbp3, Camk1d, Bpifc, Hrh1, Abcb4, Rnf125, Pde7b, Stx7, 2510009E07Rik, Sanbr, Tnfsf13b, Sh3tc1, Decr2, Tarm1, Gask1b, Atxn7, Il12rb2, Ugt1a7c, Fzd1, Mapkbp1, Plxna2, E2f8,
Acer3, Psd4, Dip2c, H4c3, Bbs12, Cpq, Trim21, B3galt5, Utf1, Hsd17b11, H2-Ob, Vipr1, Lyzl4, Lims1, Pik3c2b, Pds5b, Clec4b1, Prkag2, Stat5b, Serpinb12, Foxp1, Serpinb9, Clec4a3, Herc2, Atp10d,
Tnfrsf26, Shisal2b, Slc24a3, Fam53b, Ripor2, Parp2, Lix1, Slc35a1, Prkacb, Rgl1, Cd33, Csf2rb, H3c6, Zfp41, Arhgef3, I830077J02Rik, Mmp8, Ccny, Srgap3, Ggct, Mterf1b, Rcn2, Lypla1, Aven, Clec4a1,
Snta1, Ets1, Ercc5, Cd302, Apba1, Gpr135, Entpd7, Psma6, Tbc1d4, Maml2, Celf5, Nlrp1a, Hfe, Arhgdib, Steap3, Cd300ld, Tirap, Pla2g4a, Pgm2, Ccdc134, Def6, Abl1, Net1, Crybg1, Fam161a,
Zdhhc21, Nckap1l, Isy1, Panx1, Efcab14, Sh3bp2, Phlda1, Marco, Neurl3, Cd300a, Rcan1, Trf, Ncf4, Polr2a, Phax, Mideas, Fan1, Aldh7a1, Oma1, Arg1, Disc1, Slc41a2, Slc36a1, Tnfaip8, Gfod1,
Rnf180, Milr1, Edaradd, Eapp, Gab2, Trmt2a, Ranbp1, Pik3r1, Arhgap25, Apbb1ip, Slc43a3, Igf1, Smo, Elmo1, Sorbs1, Ctso, Csf1, Cep85l, Dennd2d, Gcnt2, Adprs, Ubxn2a, Eps15, Atxn1, Il6,
Il1rap, Orai2, Ccdc186, Abcb1b, H1f4, Rgcc, Asap1, Pstpip1, Pram1, Cd300lf, Galnt6, Pparg, Pcdh7, Slc9a9, Slc17a4, Cgnl1, Stxbp6, Dennd1b, Abhd15, Ppp1r3b, Ctsh, Phtf1, Edn1, Marchf1, Tmem71,
Cd276, Tsc22d1, Tlr5, Kbtbd7, Dhrs7, Ccdc88a, P2ry1, Snx9, Ndufab1, Camk2d, Arhgap11a, Pak1, Gsto2, Rhot1, Vopp1, Srsf4, Sipa1l2, Mapk14, Cxcr3, Chst11, Spata13, Neu3, Nckap5l, P2ry13, Ndufa6,
Abcd2, Chid1, Inka1, Chn2, Glo1, Dip2b, Tex14, Fcrl1, Cat, Tjp2, Cd72, Cblb, Prmt9, Pik3cd, E2f5, Dennd2c, 9130008F23Rik, Ppil3, Pik3ip1, Nif3l1, Arhgef18, Rimbp3, Cast, Akr1b10, Slc31a1,
Ifitm7, Gm17455, Fkbp15, Bmerb1, Hal, Gas7, Filip1, Fxyd2, Kdsr, Rab32, Dynlt2a2, Dynlt2a3, Cyp4f18, Shtn1, Tmem106c, Stag1, Ostf1, Nmrk1, Il18, Bco2, Zfp607b, Thbd, Serpinb6a, Ripk1, Zfp277,
Traf3ip3, Dock4, Dapp1, Tent5c, Rnf38, Bmyc, Acot2, Ube2f, Rffl, Prkar2a, Abr, St7, Arhgap18, Ulk2, Slc35h1, Rab38, Phactr1, Tnfaip6, Tcaim, Cox10, Casp8, Tmem154, Rasgrp3, Ifngr1, H2bc6,
Gm9222, Fmn1, Kcnj2, Golim4, Ccna2, Bod1, Arpp19, Abcd4, Tnfsf14, Tex30, Sik2, Lpar6, Osgin2, Angpt1, Irag2, Chd9, Amz2, Tespa1, Tedc2, Myl6b, Abhd3, Prep, Jmjd7, Dtx3, Adcy7,
Tmem273, Tlr6, Rhoh, Phlda3, Impa2, Htra2, H2ax, Metap1d, Pdlim4, Hs3st1, Hps3, Celf1, Ermardl2, Ticam2, Nqo2, Mdp1, Trps1, Tmem126a, Mrpl45, Areg, Akap13, Wdfy3, Blnk, Zfp706, Cd300ld3,
Arhgap26, Zcwpw2, Supt4a, Dennd5a, Azi2, Rogdi, Or51r1, Mymk, Dhodh, Siral2, Csf2rb2, Atp2c1, Eif4e3, Eif2b3, Zfp36l2, Smad1, Rgs10, Map3k8, Eya1, Cpe, Papss1, Itpr2, Slc25a12, Gab1, Cacna1a,
Vdac3, Nme1, Ppm1h, Polg, Lxn, BC035044, Snx7, Nt5m, Mvd, Mrtfa, Cytip, Cyria, Rev3l, Ostm1, Limk1, Nmi, Fam171b, Cd300ld5, Cd300ld4, Zfp398, Slco2b1, Calm5, Atic, Trpm5, Fcgrt,
Agbl3, Zfp821, Niban1, Cnep1r1, Clec2f, Ccdc28b, Gtf3c3, Fbxo4, Vsir, Terb2, Slc6a20b, Patl2, Psmc6, BC147527, Prdm1, C2cd2, Nfam1, Kifc1, Atp10a, Abtb2, Zfp212, Tmigd1, Slc37a2, Mtmr2, Ccnt2,
Azin1, Slc25a32, Senp5, Dcaf13, Cemip2, Ugp2, Lrwd1, Deptor, Borcs5, Alkbh4, Ndnf, Gpr35, Cd53, Rnf144a, Lgr4, Fgl2, Drc8, Tmcc3, Sgms1, Rps3a1, Rbms1, Mex3b, Fbxo22, Clec4a4, Birc2,
Tubg1, Tnfrsf21, Retreg3, Fry, Errfi1, Dvl3, Cnot8, Layn, Katnbl1, Dtx4, Dhrs13, Aldh5a1, Fitm2, Acp6, Zscan26, Tbxas1, Pld1, Olr1, Gpi1, Dhx16, Tgfbr2, Mtmr10, Esr1, Tspan14, Vmp1,
Ppp3cc, Naip2, Bcl2a1c, Trip4, Myo5a, Lrig2, Fbxo7, Adcy9, Bkgd, Snrpd3, Pik3cg, Itprid2, Il7r, Gucd1, Gm3325, Ccdc77, Scrt2, Pou2f1, Abcc3, 2300009A05Rik, Zfp60, Slc29a2, Tmem271rt, Fyb1, Trmu,
Pacs2, Dhx8, Btc, Arih2, Vps36, Anxa1, Usp54, Rgs1, Vps33a, Socs3, Slco3a1, Polr2e, Pinx1, Sema4d, Phf7, Mcub, Bap1, Tpd52, Rgs3, Ptprm, Ptpn9, Ptafr, Kcnab1, Fes, Bbx,
Utp6, Tmem167b, Rnd3, Paqr8, Cysltr1, Ppif, Pitpnc1, Mob4, Gcnt4, Frmd6, Fbxl4, B3gnt5, Vinac1, Ttl, Tcea1, Glrx, Stx18, Pip4p2, Myo1f, Glg1, Dnajc24, Cdc42se2, Cdc14a, Calhm6, Zmiz1,
Tmed4, Ptk2b, Hk3, Hexb, Get4, Fhit, Coq3, Vash2, Tuba3b, Traf6, C130050O18Rik, Vps29, Vps16, Sulf2, Slc22a4, Rad9b, Pira2, Pced1a, Itga1, Akap10, Acsl5, A930007A09Rik, Zfhx3, Nek3, Tbcd,
Art3, Zc3h10, Nbeal1, Mmaa, Icmt, Dhrs9, Cav2, Tlr4, Pxn, Tmem181a, Rubcn, Fyttd1, Capn2, Synpo, S100a3, Rab43, Pcsk1, Myo1d, Jam2, Itgb1, Trim67, Oas1c, Oas1b, Madd, Gbe1,
Dusp4, Anxa3, Smad7, Pip5k1b, Itgav, Tnfsfm13, Tnfsf12, Tnfsf10, Riok2, F2rl2, Ddi2, Bicd1, Aifm3, Aebp2, Vrk1, Tpmt, Setdb1, Klhl42, Kdm1b, Kcne3, Itgal, Gm12250, Bod1l, Secisbp2l, Fap,
Fam43a, Eepd1, Dgkh, Boc, Psmg2, Ppme1, Nomo1, Lipe, Dapk1, Cep76, Ccnc, C2cd3, Ptpn12, Pkp4, Mios, Gas2, Ear3, Ear12, Dap, Ccdc148, Vav3, Utp14b, Scaf11, Armc1, Sgo1,
Mrpl44, Ugt1a6b, Lrrfip1, Klhl20, Tomt, Itpripl2, Ipp, Fbxw7, Dicer1, Bnc2, Slc45a4, Rhobtb1, Otud1, Nedd9, Fchsd1, Cebpd, Arhgap22, A930033H14Rik, Slc4a7, Faf1, Cntrl, Alpk1, Nod1, Kbtbd3, Frat1,
Aasdhppt, Psmc4, Nsmce4a, Nap1l2, Mc5r, Dgkg, Cd14, Atg4c, Smim14, Slc26a2, S100a8, Procr, Ints4, Gng11, Faap100, Ercc4, Bcl2, Wipf1, Gyg1, Gxylt1, Gtf3c6, Serpina3g, Serpina3f, Rmdn1, Psat1,
Inpp5k, Hgf, Tnfsf8, Rassf2, Pik3r6, Gpr137b, Gm2a, Cd86, Camk1, Rapgef5, Patz1, Ncoa4, Lpp, Hdac9, Cd93, Bmal1, Adora3, Smg1, Ptar1, Nfkbiz, Mief1, Map3k5, Lmo4, 9430069I07Rik, Wdsub1,
S1pr1, Ppp1cb, Hsd11b2, Frmd4a, Dok2, Ankib1, Abcb10, Naa80, Galk2, Cops2, Ube2g1, Ttf1, Slamf8, Rasal2, Slc6a12, Esrra, Ebpl, Colgalt2, Ap1ar, Snx17, Scel, Mbd1, Ltc4s, Lpar5, Eif2b4,
Crebzf, Cr1l, Cfap298, Cd47, Trim80, Noct, Itm2c, Gpd2, Fdxacb1, Cetn4, Cfap68, Tifab, Pam, Lap3, Inhba, Drg2, Rsf1, Olfml2b, Hdlbp, Cdkl4, Tmem62, Rock1, Pde4b, Mitf, Mgl2,
Lair1, Gpat3, AB124611, Vrk2, Snx33, Pttg1ip, Nt5e, Mphosph8, Mob3b, Med17, Mcpt2, Klhl18, Kif9, Fam219a, Eef1akmt2, Dnai1, Dglucy, Arl6, Slc1a4, P2ry6, Gopc, Cds1, Adss, Zic4, Zfp672,
Tmed2, S100a13, S100a1, Marchf3, Lrrc8b, Fbxw10, Dsel, Tbc1d9, Syk, Ppp1r8, Mef2c, Ifnar2, Dnajc3, Akap9, Snapc1, Ctla2b, Crtc3, Commd1, Usp8, Plekhm3, Nr2f1, Irgm1, Bag3, Sccpdh, Gpr141,
Galnt9, B4galt4, Vcpkmt, Txndc11, Tmem201, Sh3bp5, Prmt6, Eif4b, Trpv2, Sumo2, Spsb4, Rbm43, Hdac2, Galm, Epc2, Miso1, Atp8a1, Abhd12, Ppp1r2, Pdyn, Dok3, Cflar, Cd300lb, Zfp369, Tpm1,
Rcbtb1, Nampt, Map3k20, Ezh2, Dipk2a, Csgalnact1, Vps18, Tnip3, Ccl2, Zfp760, Wdr3, Srpk2, Rb1, Mki67, Ereg, Zfp809, Yif1b, Pheta1, Mtif2, Lsm11, Iftap, Fuca2, Ddx47, Xaf1, St8sia4,
Rcan2, Pon3, Pid1, Ivd, Fcrl5, Dhrs4, Ccm2, Ankrd44, Pkd2, Otud6b, Lzts1, Lpcat2, Itga4, Cpsf1, Cd226, Calm1, Wrnip1, Tmem115, Smco3, Psmd3, Pfkfb3, Grcc10, Endod1, Usp28, Orai1
